Organism: Homo sapiens
Source: miEAA, GO Annotations indirect mature

microRNAs (185):
hsa-miR-342-3p hsa-miR-6797-5p hsa-miR-769-5p hsa-miR-4686 hsa-miR-6778-3p hsa-miR-6761-5p hsa-miR-130b-5p hsa-miR-7977 hsa-miR-500b-3p hsa-miR-19b-3p hsa-miR-519e-5p hsa-miR-3189-3p hsa-miR-378a-5p hsa-miR-607 hsa-miR-548s hsa-miR-6512-3p hsa-miR-7151-3p hsa-miR-4293 hsa-miR-6893-5p hsa-miR-650 hsa-miR-548aj-5p hsa-miR-505-3p hsa-miR-4284 hsa-miR-548f-5p hsa-miR-6511a-5p
hsa-miR-193b-5p hsa-miR-939-3p hsa-miR-661 hsa-miR-6516-5p hsa-miR-3170 hsa-miR-4653-5p hsa-miR-4793-3p hsa-miR-873-5p hsa-miR-484 hsa-miR-744-5p hsa-miR-4438 hsa-miR-4753-3p hsa-miR-4709-3p hsa-miR-3120-5p hsa-miR-3977 hsa-miR-940 hsa-miR-4486 hsa-miR-6729-5p hsa-miR-6499-3p hsa-miR-1827 hsa-miR-3184-3p hsa-miR-4252 hsa-miR-302f hsa-miR-1180-3p hsa-miR-4743-3p
hsa-miR-455-3p hsa-miR-515-5p hsa-miR-3199 hsa-miR-1268a hsa-miR-1249-5p hsa-miR-3682-3p hsa-miR-125a-3p hsa-miR-24-3p hsa-let-7e-5p hsa-miR-4786-5p hsa-miR-6890-3p hsa-miR-6840-3p hsa-miR-2276-3p hsa-miR-8079 hsa-miR-4649-3p hsa-miR-134-3p hsa-miR-30a-5p hsa-miR-1323 hsa-miR-6516-3p hsa-miR-6855-5p hsa-miR-9500 hsa-miR-6513-3p hsa-miR-6849-3p hsa-miR-4435 hsa-miR-4799-5p
hsa-miR-1268b hsa-miR-4327 hsa-miR-942-5p hsa-miR-371b-5p hsa-miR-4530 hsa-miR-338-3p hsa-miR-6715b-5p hsa-miR-890 hsa-miR-4778-5p hsa-miR-4421 hsa-miR-377-5p hsa-miR-548o-3p hsa-miR-365a-5p hsa-miR-4251 hsa-miR-4263 hsa-miR-576-5p hsa-miR-616-5p hsa-miR-197-3p hsa-miR-1468-3p hsa-miR-5701 hsa-miR-4509 hsa-miR-19a-3p hsa-miR-23a-3p hsa-miR-372-5p hsa-miR-4269
hsa-miR-6790-3p hsa-miR-6515-5p hsa-miR-548aw hsa-miR-7703 hsa-miR-6807-5p hsa-miR-212-5p hsa-miR-10a-5p hsa-miR-1245a hsa-miR-508-5p hsa-miR-4714-5p hsa-miR-615-3p hsa-miR-4258 hsa-miR-6821-3p hsa-miR-6781-5p hsa-miR-18a-3p hsa-miR-383-3p hsa-miR-5693 hsa-miR-93-5p hsa-miR-4802-5p hsa-miR-1305 hsa-miR-6086 hsa-miR-27a-3p hsa-miR-4257 hsa-miR-6732-3p hsa-miR-588
hsa-miR-572 hsa-miR-212-3p hsa-miR-520d-3p hsa-miR-5699-3p hsa-miR-4329 hsa-miR-122-3p hsa-miR-6821-5p hsa-miR-3130-3p hsa-miR-4695-5p hsa-miR-8052 hsa-miR-194-3p hsa-miR-3612 hsa-miR-4684-5p hsa-miR-4649-5p hsa-miR-5680 hsa-miR-339-5p hsa-miR-6895-3p hsa-miR-6089 hsa-miR-93-3p hsa-miR-320a-3p hsa-miR-6818-3p hsa-miR-6877-5p hsa-miR-4725-5p hsa-miR-7114-5p hsa-miR-136-5p
hsa-miR-371a-5p hsa-miR-548g-5p hsa-miR-4740-3p hsa-miR-593-3p hsa-miR-5586-5p hsa-miR-4645-3p hsa-miR-324-5p hsa-miR-155-5p hsa-miR-4267 hsa-miR-4716-5p hsa-miR-6774-5p hsa-miR-635 hsa-miR-3921 hsa-miR-766-3p hsa-miR-1304-3p hsa-miR-3187-3p hsa-miR-6808-5p hsa-miR-1292-3p hsa-miR-1910-3p hsa-miR-4311 hsa-miR-6888-3p hsa-miR-4701-5p hsa-miR-10b-5p hsa-miR-6722-5p hsa-miR-548x-5p
hsa-miR-330-5p hsa-miR-373-5p hsa-miR-6720-5p hsa-miR-6890-5p hsa-miR-4781-3p hsa-miR-2467-3p hsa-miR-365b-5p hsa-miR-132-3p hsa-miR-6809-3p hsa-miR-665

microRNA set: GMP biosynthetic process (GO:0006177)
